# regulation of apoptotic DNA fragmentation

Organism: Sus scrofa
Source: Gene Ontology annotations
Aspect: biological process
Evidence codes: IEA electronic annotation

Any process that modulates the frequency, rate or extent of apoptotic DNA fragmentation.

Genes annotated directly (1):
- CIDEA (cell death inducing DFFA like effector a): involved in, IEA

Further genes annotated to more specific terms (4):
BAX DFFA DFFB IL6

Identifier: GO:1902510
Synonyms: regulation of DNA catabolic process during apoptosis; regulation of DNA catabolism during apoptosis; regulation of DNA fragmentation involved in apoptotic nuclear change; regulation of endonucleolytic DNA catabolic process involved in apoptosis
Parent terms: is a regulation of DNA catabolic process
Regulates: regulates apoptotic DNA fragmentation
Child terms with annotated genes: negative regulation of apoptotic DNA fragmentation (2); positive regulation of apoptotic DNA fragmentation (2)
